# regulation of mRNA stability (GO:0043488)

Organism: Caenorhabditis elegans
Source: WormEnrichr library GO Biological Process AutoRIF
Set type: genes linked to the term through PubMed papers that mention both

Genes (91):
act-2, ain-1, ain-2, air-2, alg-3, ama-1, arl-8, arp-6, atgl-1, atx-2, blmp-1, C25G6.3, ccf-1, ccr-4, cdc-25.1, cdc-42, cdc-48.3, cdc-6, cdt-1, cgh-1, cids-2, cki-1, csq-1, cul-4, daf-12,
daf-16, dcs-1, dre-1, drh-3, edc-3, egl-9, ego-1, eif-3.C, ergo-1, eri-12, F15E6.3, flcn-1, gld-1, gld-2, gld-3, gld-4, ham-3, hbl-1, henn-1, idhg-1, ife-2, inx-19, iscu-1, let-711, lev-11,
lid-1, lig-4, lin-12, lin-14, lin-23, lin-28, lin-41, mafr-1, mel-28, msp-152, myo-3, nrde-3, nsy-4, ntl-9, osm-12, osm-9, panl-2, parn-1, parn-2, pash-1, pat-10, pha-4, pmp-3, prde-1, puf-9,
pup-2, rbd-1, rde-10, rhy-1, rme-2, rpm-1, sao-1, sdn-1, sel-12, swsn-2.2, tba-1, tir-1, unc-53, unc-54, xrn-1, xrn-2
